Organism: Gallus gallus
Source: Gene Ontology annotations
Aspect: molecular function
Evidence codes: IBA biological aspect of ancestor; IEA electronic annotation

Genes annotated directly (2):
- FTSJ3 (FtsJ homolog 3): enables, IBA
- MRM2 (mitochondrial rRNA methyltransferase 2): enables, IBA; IEA

GO term: rRNA (uridine-2'-O-ribose)-methyltransferase activity
Catalysis of the reaction: a uridine in rRNA + S-adenosyl-L-methionine = a 2'-O-methyluridine in rRNA + S-adenosyl-L-homocysteine + H+.
Identifier: GO:0008650
Synonyms: rRNA (uridine-2'-O-)-methyltransferase activity
Parent terms: is a rRNA (uridine) methyltransferase activity; is a RNA 2'-O-methyltransferase activity
